Set: ccr2
Organism: Homo sapiens
Source: Harmonizome dataset GeneRIF Biological Term Annotations
Set type: biological term
Association: gene-biological term associations from literature-supported statements describing functions of genes
Measurement: association by literature curation
chemokine (C-C motif) receptor 2. This gene encodes two isoforms of a receptor for monocyte chemoattractant protein-1, a chemokine which specifically mediates monocyte chemotaxis. Monocyte chemoattractant protein-1 is involved in monocyte infiltration in inflammatory diseases such as rheumatoid arthritis as well as in the inflammatory response against tumors. The receptors encoded by this gene mediate agonist-dependent calcium mobilization and inhibition of adenylyl cyclase. This gene is located in the chemokine receptor gene cluster region. Two alternatively spliced transcript variants are expressed by the gene. [provided by RefSeq, Mar 2009] (NCBI Entrez Gene Database, 729230)

Genes (47):
ADIPOQ, CCL13, CCL2, CCL26, CCL3, CCL4, CCL5, CCL7, CCR1, CCR2, CCR3, CCR5, CD209, CD40LG, CD82, CSF1, CX3CR1, CXCL12, CXCR1, CXCR2, CXCR3, CXCR4, CXCR5, DEFB106A, EP400,
FPR1, HLA-DRB1, HP, IL1B, IL34, ITGAV, ITGB3, MAPK1, MAPK14, MAPK3, MSMP, NPHS1, NUP85, PPARG, PTGS2, SIRPA, TLR2, TLR4, TNF, TNPO1, VCAM1, VEGFA
